Organism: Homo sapiens
Source: Alliance of Genome Resources disease annotations
Evidence codes: IAGP association of genotype and phenotype; IDA direct assay; IEP expression pattern

Associated genes (10):
- CCR3 (C-C motif chemokine receptor 3): marker, IEP PMID:12716450; IEP PMID:11529927
- CCR5 (C-C motif chemokine receptor 5): implicated, IAGP PMID:12858455
- CD36 (CD36 molecule (CD36 blood group)): marker, IEP PMID:21412229
- CD40LG (CD40 ligand): marker, IEP PMID:21411717
- CTLA4 (cytotoxic T-lymphocyte associated protein 4): implicated, IAGP PMID:12022356
- FCAR (Fc alpha receptor): implicated, IAGP PMID:22147912
- IGF1 (insulin like growth factor 1): marker, IEP PMID:2772560
- IL10 (interleukin 10): implicated, IAGP PMID:11838849
- THBD (thrombomodulin): marker, IEP PMID:20156770
- VTN (vitronectin): implicated, IDA PMID:12126637

Disease: granulomatosis with polyangiitis
An autoimmune disease that is characterized by necrotizing granulomatous inflammation of the upper and lower respiratory tract, glomerulonephritis, vasculitis, and the presence of antineutrophil cytoplasmatic autoantibodies (ANCAs) in patient sera, and is located in lung, located in kidney, located in skin resulting from an autoimmune attack by antineutrophil cytoplasmic antibodies against small and medium-size blood vessels.
Identifier: DOID:12132
Synonyms: necrotizing respiratory granulomatosis; Wegener's granulomatosis; Wegener's syndrome; Wegener granulomatosis; Wegener granulomatosis, formerly; WG
Parent terms: is a autoimmune disease of blood; is a interstitial lung disease; is a skin disease; is a kidney disease; is a Anti-Neutrophil Cytoplasmic Antibody-Associated Vasculitis
